developmental and epileptic encephalopathy 59
Xenopus tropicalis, Alliance of Genome Resources disease annotations

A developmental and epileptic encephalopathy characterized by severe global developmental delay and onset of seizures in the first months of life that has material basis in heterozygous mutation in the GABBR2 gene on chromosome 9q22.

Identifier: DOID:0080291
Synonyms: DEE59; early infantile epileptic encephalopathy 59; EIEE59
Parent terms: is a early infantile epileptic encephalopathy; is a autosomal dominant disease; is a developmental and epileptic encephalopathy
Evidence codes: IEA electronic annotation

Associated genes (1):
- gabbr2 (gamma-aminobutyric acid (GABA) B receptor, 2): implicated via orthology, IEA based on GABBR2 (Hsa)
